Set: rps19
Organism: Homo sapiens
Source: Harmonizome dataset GeneRIF Biological Term Annotations
Set type: biological term
Association: gene-biological term associations from literature-supported statements describing functions of genes
Measurement: association by literature curation
ribosomal protein S19. Ribosomes, the organelles that catalyze protein synthesis, consist of a small 40S subunit and a large 60S subunit. Together these subunits are composed of 4 RNA species and approximately 80 structurally distinct proteins. This gene encodes a ribosomal protein that is a component of the 40S subunit. The protein belongs to the S19E family of ribosomal proteins. It is located in the cytoplasm. Mutations in this gene cause Diamond-Blackfan anemia (DBA), a constitutional erythroblastopenia characterized by absent or decreased erythroid precursors, in a subset of patients. This suggests a possible extra-ribosomal function for this gene in erythropoietic differentiation and proliferation, in addition to its ribosomal function. Higher expression levels of this gene in some primary colon carcinomas compared to matched normal colon tissues has been observed. As is typical for genes encoding ribosomal proteins, there are multiple processed pseudogenes of this gene dispersed through the genome. [provided by RefSeq, Jul 2008] (NCBI Entrez Gene Database, 6223)

Genes (15):
RPS24 TP53 RPS19 RPS26 MDM2 RPS17 RPL11 RPL5 MIF PIM1 RPS14 CXCR2 RPL35A PRDX3 BCAT1
